Organism: Aspergillus nidulans FGSC A4
Source: Gene Ontology annotations
Aspect: molecular function
Evidence codes: IBA biological aspect of ancestor

Genes annotated directly (1):
- ANIA_10571 (uncharacterized protein): enables, IBA

Further genes annotated to more specific terms (26):
ANIA_00158, ANIA_01030, ANIA_01094, ANIA_01312, ANIA_02414, ANIA_03339, ANIA_03995, ANIA_04288, ANIA_04297, ANIA_05629, ANIA_06077, ANIA_07500, ANIA_08330, ANIA_08360, ANIA_10229, ANIA_11251, ANID_20000, ANID_20001, ANID_20002, ANID_20007, ANID_20008, ANID_20011, ANID_20018, cipB, orsE,
pst2

GO term: oxidoreductase activity, acting on NAD(P)H, quinone or similar compound as acceptor
Catalysis of an oxidation-reduction (redox) reaction in which NADH or NADPH acts as a hydrogen or electron donor and reduces a quinone or a similar acceptor molecule.
Identifier: GO:0016655
Parent terms: is a oxidoreductase activity, acting on NAD(P)H
Child terms with annotated genes: NAD(P)H dehydrogenase (quinone) activity (4); quinone reductase (NADPH) activity (8); NADH dehydrogenase (ubiquinone) activity (14)
